Transcription factor: NFYB (nuclear transcription factor Y subunit beta) (part 1 of 2)
Species: Homo sapiens
Database: TFLink, small- and large-scale evidence

Targets (7160):
FBXO33, EIF2D, YPEL5, ODF2, MTRES1, ALG12, SUMF1, CFAP68, PARPBP, ESPL1, DDX42, PRKDC, DHRS3, WASHC3, RAP1GAP, ZSWIM1, OBI1, PIP4P1, CTR9, FOXN2, COQ6, MYO1G, BRD8, DLG4, CCNG2,
PDSS2, GRHPR, NACA, KDM5C, CMC1, ACVRL1, ZNF8, EBAG9, TIMM50, CAMTA2, DHX35, TOB2, H3-3A, KCTD21, JARID2, KPNA6, SEMA4F, HOMEZ, BTF3L4, ZMAT5, SAE1, UBL3, DNAL1, MAJIN, SHC1,
SNAPC4, PPFIBP1, PRDM2, PACC1, DGKA, SHB, AKR1C3, PRADC1, BTBD10, FANCD2, ZSCAN2, FDPS, NCLN, UQCC2, STX10, STXBP1, SOAT1, NFYB, ZNF582, U2AF1L4, PPCDC, GUK1, HSDL1, MAN2A1, DESI1,
MOB3A, GNAZ, TBC1D12, CDC27, TMEM186, MAT2B, INO80E, TARBP2, RILPL2, XPO1, ZNF687, KDM6B, M6PR, PTS, SEC24A, STKLD1, MPO, RSBN1, HNRNPU, OS9, ATP6V1C1, DDX55, XXYLT1, SEPTIN11, ERBB2,
TOX4, GFOD1, CSNK1G3, C14orf93, ULBP3, TOP3A, AP3B1, WDR43, EIF5A, PYURF, GLYATL2, PPFIA3, NT5DC3, BLOC1S5, EBF1, ANXA6, PLA2G15, ZNF561, PPP1R3D, NUDCD1, PDCD11, CCDC87, FHIP2B, ATXN1L, TTC12,
NACAD, CNOT12, NDST2, ZNF19, MRPS17, ZNF282, EIF4A3, STARD3NL, ATAD2B, C22orf46P, ERI2, IRF8, MED13L, ALDH1L1, AASS, PRR13, ARL5B, UBFD1, ENDOG, AKAP17A, RPL9, WWP1, CCDC148, PMM1, IFFO1,
SPAG5, VRK1, E2F4, GRAMD2A, RNGTT, TEAD2, PTPDC1, CAPSL, PLIN5, H2AZ2, SNX8, SLC2A1, RRP1, WDCP, EFCAB14, CRYZL1, ISOC2, MARCHF2, BOP1, TIMM10B, ARMH3, SS18, DUSP23, RNF13, SETD5,
KBTBD3, LTBP4, SEC14L5, ZNF92, SPDYC, FAM162A, FBXL20, ZNF628, RPS11, WDR18, CRHR1, MRPL9, ZNF730, FXR2, GNG3, MRPL47, DCPH1, SRSF2, U2AF2, KRABD3, CYP39A1, KRR1, RNFT2, TMEM14C, RBBP4,
WASHC5, EXT1, RPL35, YIF1A, ADGRD1, TSPAN19, C2orf15, SETD1A, TSEN54, ZFP64, SH2D3C, WFS1, ETV5, C19orf73, NIT2, VMAC, TSEN34, WDR19, TUBB, BRK1, CCDC32, MRPS14, SIRT6, NRARP, ZNF729,
WIPF2, RAB36, PIK3R1, VMA12, GALNT11, ZNF503, ACTR10, CNPY4, NOLC1, FANCG, OXA1L, PDCD4, PNKP, DERL1, SLC30A9, TLL2, KLHL18, NDUFB11, CDHR3, FOXD1, OSGIN2, SMG5, PDP1, CHLSN, OAT,
TM2D1, ACE, MTMR12, AXDND1, C11orf65, PPM1E, GMDS, CEP162, FOXO6, LMAN1, MRPL3, EBPL, C1GALT1C1, DERL3, MTF1, SLTM, ZNF14, LYSMD3, FTL, IRX3, SEC61G, CD74, ZNF283, ZFP90, MICOS10,
THTPA, AP1G2, UROD, SETD9, SLC17A5, ESRRA, PKNOX1, EFNA4, PIDD1, C10orf143, VPS39, ZNF688, TRIP4, DUSP4, MEI1, NOC4L, CABYR, NUFIP1, TRIP12, RBM14, ZNF85, MSL3, E2F3, NDE1, WDR91,
C17orf100, BLOC1S5-TXNDC5, CCDC82, MAP3K3, RHOD, IBA57, ID2, LNX2, BCL2L11, COL7A1, VPS4B, TSKU, LYSMD1, UBE4A, LRRCC1, TRAIP, TMEM222, RBM23, ADAMTS10, SAC3D1, NAT14, HMBOX1, RNF11, SFXN5, STAM2,
GPR137, DNAJA1, PEAK1, NTAQ1, SECISBP2L, FBXO34, EIF3M, MEIS1, TP53INP1, STK11, TCTA, PGCKA1, MAN1B1, MRTFA, RAD54L, RIBC1, GNG5, ZNF90, SNRPE, ETNK1, BMP8A, CPT1A, THNSL1, TCP11L1, CINP,
TIPE1, MIER1, PA2G4, PTMA, ESR2, PHPT1, TYW1B, STMN3, TMEM192, RPL13A, APMAP, FAHD2A, KLRD1, ZNF473, NUCLEOLIN, IFT81, EPHX3, EDEM2, SMU1, KHDC4, MAPDA, OSTM1, NEUROD4, BTN2A1, CBX3,
VSIG10, GALM, VPS45, ZNF530, ATP9B, MED29, KIF6, SLC25A6, INSIG1, KIF15, LEMD2, DRC12, CEP44, ZNF384, H2BC14, ZNF331, TAF1B, TMX3, ZNF558, GUCY1B1, SRSF11, SOX1, SSBP3, GPKOW, ARHGEF19,
NLRP7, EML6, HAVCR2, CYBC1, INAFM2, MAT2A, PHTF2, APOBEC3B, KBTBD8, HOXA1, SZT2, STK40, DNAI7, RPL28, IER5, SRGN, EIPR1, ANKMY2, ZNF709, ACBD7, C3orf80, ZNF823, SLC39A3, MYRIP, TRAPPC11,
EPN1, HOXB9, DCTN3, ACBD4, SYMPK, TMEM50B, PGK1, SLC39A14, ZFTRAF1, R3HCC1L, RNPS1, TBX19, EMC7, CFAP45, PSMB3, SENP3-EIF4A1, RUVBL2, C1orf174, ALKBH7, RAI14, LUC7L, COG3, ID1, ERLIN2, OGFOD3,
BRD2, MCM9, CLASP1, CCDC61, DHDH, RHEBL1, SNAI2, COX15, RAB5IF, ARL4A, PRKRA, DNAAF8, SNED1, RHNO1, UBE2O, KLHDC10, HOXC6, SKIC8, ODR4, BLOC1S3, MARCHF8, RFC3, DPH3, C5orf15, MOCS3,
ERG28, TRIM32, UBE2M, TNFSF9, SURF4, SPATA20, ZNF587B, KHDRBS2, DTWD1, MXD4, UPF3B, ZNF304, MIEF2, SERTAD2, CHMP4A, RNASET2, FARP2, KATNB1, PCP4L1, NOVA2, RAD52, ZNF627, NLK, RPL5, PRMT5,
SHC3, CD37, ACAA1, MPDZ, UQCC1, SDK1, SLC71A2, GTF2H1, CAT, HBB, USP3, PPP4R3A, BSX, FAM89B, RBP5, CSKMT, NF2, CELSR3, IMMT, RBM5, ZNF763, NCBP3, TP63, SORBS1, TEPSIN,
PIBF1, TMED1, FOXK2, BRCA1, ARX, CD1D, GAS2, POLR2K, DCLRE1B, ZNF695, CCDC137, TTC33, LBR, FAAP100, MIA2, PDIA4, MYD88, SWT1, FKBP14, TTI1, GET1, BDH2, GPX4, DYNLRB1, TPCN1,
JSRP1, PHF23, DEPDC1, RBM10, PLXNB3, ZNF613, SSBP2, BTRC, SERF2, RBM22, ABHD3, SRRT, PTBP1, ABCC5, CSNK1G2, UBE2D3, RNF167, ZNF649, PGRMC2, MAPRE3, KMT5C, SPOCD1, SPATA2, CD63, NTPCR,
UPF1, MAPK1, DLD, PAF1, GFPT2, TMEM42, FTSJ1, ZNF326, HOXB3, SPRED3, PFN4, BLTP2, UBL7, RPUSD3, MICAL2, CCNG1, CEP350, SPINDOC, MAP1B, DNAJB4, KCNK1, KLF11, SLC31A1, NR2C2, ZNF579,
KIAA0586, MRPS18B, PMEL, CLIC1, DCAF7, CLCN6, ANKRD16, ARMC1, ZAR1L, BAIAP2L1, UQCC6, KANSL1L, UXS1, NUP62, UNC13D, SND1, TMEM38A, RACGAP1, HMCES, DHX34, COX20, FZD4, ZNF630, PCTP, YDJC,
INTU, POLH, KLF6, PPP4R3B, TTC16, YJU2B, PDCL, ZNF91, GATM, HNRNPF, BAG4, NRAS, NDUFAF2, TIFA, APOL6, SNAP23, TRMT1L, FABP6, SCYGR1, MAGOH, HJV, LNPK, ADIPOR2, EIF4G1, NPTX2,
LAP3, PLEKHM3, PPIL1, KLHDC3, SCD, TPRG1L, ATG9A, HSPA8, USP48, ZNF691, CHD2, HK2, CFAP119, SLC38A6, PCGF5, AIRIM, STPG2, HHEX, COTL1, LARP7, PAIP2B, GPATCH8, HADH, FAM43A, BRF2,
ZNF234, MARCKS, CYB5R4, NUCB2, NDST4, CNOT6, PHAF1, PSMA3, PTCD3, FMO5, EPAS1, ORAI3, PRDM10, GADD45B, THOP1, P2RY11, KDM1A, C2orf42, DNAJC8, TAOK2, PTP4A1, SHMT1, XPC, ZNF3, RBIS,
DDIT3, G3BP2, PIEZO2, COQ8B, GFPT1, ENTPD7, SNRPG, TEAD1, SRP54, TXNDC16, IFRD2, CEP128, PSENEN, ORAI2, MRE11, LIMK2, NOL11, CCDC69, DPH2, ERCC4, UCKL1, MFSD2A, PHLPP1, TMEM181, SHROOM2,
TYW2, SPRING, PABPC1L, NHLRC3, C8orf44, NUP42, LRRC46, CREB3L1, WHRN, MBD6, KAT5, CCDC184, HSPA1B, MAIP1, ASDURF, EPC1, ASNSD1, METTL27, CD59, MCUB, CAPN15, ZNF576, AUNIP, FBXL8, TP53BP1,
MAN2C1, ZNF708, TMED8, ZNF239, HAUS8, WRNIP1, DCBLD2, CCNE1, SNX12, RFX2, RAP2A, ACER3, LNP1, STX12, RIMOC1, ZSCAN31, DNAJC2, ATP6V0C, WDR6, SLC35E3, EMD, H2AJ, USP2, SCARB2, TXNL4B,
MRPL40, DCP1B, CEP295, CNDP2, SESN2, MKI67, CSE1L, UQCR11, ZNF20, FAM53C, DUSP8, CSF2RA, CCM2, HIRIP3, SLC19A2, FASTK, IDI1, LY96, TCAF1, MCM3, NUSAP1, PPIP5K2, RSU1, HAT1, ANKRD22,
GGCT, ZFAND3, HES1, MAD2L1BP, L3HYPDH, TSTD2, TANGO2, SLC2A4, PIK3C2A, PLEC, HLTF, TRAPPC2L, MROH2A, DOT1L, LRATD1, BAIAP2, ZNF337, DSTYK, DMTF1, POLD4, NARF, ZSWIM4, VPS50, GHDC, PALD1,
SLC6A19, RPL7L1, ANKRD49, SEPTIN7, CLASP2, TUBB3, CLASRP, ZNF169, NCBP2, EFCAB11, OTULINL, RTN3, EIF1B, CDH22, CDPF1, ANKHD1, PBXIP1, LPCAT1, DHFR2, FASTKD1, ARFGAP2, EBP, IRF2, PNO1, KCNQ5,
PPP1R21, NKX3-1, KIAA0930, PARP6, SERTAD3, ESYT1, COQ8A, POLE, H1-1, SSR3, PSME3IP1, L3MBTL1, CHFR, ELAVL2, CTH, FYCO1, ATP5IF1, GGCX, POLR2E, HSPA13, UBR7, SLC20A1, HLA-DRB1, PRDM4, KBTBD12,
HMGCS1, HAUS4, BBS7, DPYSL2, PDCD2L, TBCB, KIF5C, PCDHA8, PPARA, IGLV4-69, SNX32, NUP98, TMA7, TIGD3, TMEM87A, ALKBH1, PNKD, DDHD1, EPM2AIP1, POLR3H, GATA2, DIDO1, COPB2, VAPA, ELAPOR1,
ZNF526, COX6B2, DUSP1, SYCE3, MUS81, TRNT1, ZNF547, CCNE2, HOGA1, CFAP410, MFRP, TXNDC12, PI4K2A, LRRC8D, CLK1, PPP2R2D, ARFIP2, HRH3, MLX, RRM2, GNL2, MDN1, RC3H2, MED1, LUC7L2,
E4F1, MAML1, DPF1, RALGAPB, P2RY10, CARD8, ARFRP1, ZDHHC7, SNRNP70, ZNF418, TMEM250, CCDC92, LIAS, DAGLB, ZNF391, MCUR1, CXorf38, NUP188, GFOD2, EPS15, ADAM19, TMEM97, ETFRF1, ZCCHC2, GSTM2,
DGCR8, SRPRB, ECE2, ELMO2, B3GALNT2, TNFAIP2, INPPL1, PLGRKT, NPPC, XKR6, NDUFB7, NGDN, FUT8, PLAC1, LOC101059915, ZNF2, LBHD1, ING1, GTF2F1, PMS2, HEY2, RPLP0, EPB41, SUGP1, TSLIG2,
ZBTB33, GUCD1, USP20, NEURL4, TOMM7, FUBP1, UBE2U, CPED1, ERCC2, ZNF138, CD300LB, SH3BGRL3, GAA, MEX3C, RBM6, CLCC1, MESP1, ALS2, HEY1, ARHGAP33, PFDN4, IFT70B, DYRK3, BIN3, TMCO6,
PPM1B, PRRC2B, UBE2V2, MDGA2, CARNMT1, ENTPD5, CYB561, C7orf57, EFHC2, PPARD, PMIS2, IGFLR1, ARL14EP, CDK5, ACAD9, MRPL50, ALG6, MTFR2, CARD9, CGB7, ZNF622, MPP2, CCDC34, PLXDC1, L2HGDH,
MANBAL, HMGB1, SPRED2, EXD1, TRMT112, PLD2, CLBA1, USP1, PDE1B, TRAF2, PCDHGA12, BBS4, COPS7A, CASS4, NUCKS1, EPHA10, NUP153, ARL5C, KLHL26, LINS1, RNF31, FREM2, RAB3IP, BTN3A2, BORCS8,
RTL6, IRF2BP1, GPR158, CISD1, ST8SIA4, C1QL1, MZT2B, SRP68, AOPEP, ELAC2, ADCY7, PASK, BCL2L1, PCDH9, PANK1, SLC30A6, TNKS, MICALL2, BRD3, DCUN1D4, SRSF6, TOP3B, POMT1, PDS5B, RTCA,
FOXC2, TMEM245, AKR7A2, PRPF3, RTBDN, DDX50, TMEM218, RAB5A, CGGBP1, ZNF419, CLN8, SUZ12, EDEM1, TUBG1, TRIM68, COMMD9, ADRM1, TBC1D10A, CHAC1, THAP8, MARCKSL1, MED17, ARFGEF2, AQP10, DNAAF11,
LDLRAP1, CHPF2, TRAPPC2, MGAT2, TSPAN10, CLP1, MPND, IL11, TPT1, LRRC24, RMI1, XAB2, SGO1, CIMIP4, SRSF3, MGRN1, ZNF519, ZNF41, KIF2A, FUS, ZNF599, MTF2, TFCP2, PCCB, MFAP1,
CACNA1G, MUTYH, LRRIQ1, ST6GALNAC4, RPL41, MAMSTR, TSNARE1, FBL, LMO4, RPA1, LGALS3BP, FBRS, PPIE, CDKL2, PPIH, FKBP4, CRY1, PSD4, HNRNPA1, HSPD1, UGP2, RNMT, EDEM3, ZNF594, ZBTB7A,
DNAJB13, LGALS1, C4orf46, RNF4, FGFR1OP2, PDPK1, OSR2, TEX14, RAD54B, ZNF556, DCAF11, MCM4, SLK, INSIG2, CEP135, MIDN, GABARAPL2, HGS, ITPR1, BARHL2, C16orf95, RUMY1, ZC3H14, NSFL1C, LDHD,
PBRM1, TNNI3K, NAE1, B9D2, TTC13, LRPPRC, NCOA7, STIM1, FIP1L1, NKX3-2, LRRC23, IL6ST, ATP5PB, GEN1, CDCA4, CDCA3, TRAPPC1, PLSCR1, ZHX2, MKKS, KHSRP, PAX9, LMAN2, FBXL19, BLM,
CDC20B, LYRM2, IL11RA, RXFP4, FNBP4, MAPK8IP3, ACD, MIGA1, PGPEP1L, DARS2, PDE4A, PYCR3, ARHGAP29, EXOC1, EIF5, AEN, ZBTB46, C16orf46, PROSER3, GLS, TMEM175, C14orf119, NTAN1, AASDHPPT, STAT2,
POLG, GPR146, INAFM1, GPR21, GAR1, DCXR, DCTPP1, MTX1, SEL1L, NUTF2, CMIP, NIBAN3, GSTZ1, DROSHA, SDHAF2, USP5, ASPHD1, SUPT20H, UFD1, OR6C3, MEIOC, TTC24, COMMD6, MVK, GPR139,
CUEDC2, GTF3C2, DNAJB9, C19orf44, ABCF3, TRIM46, CEP43, ARHGAP5, CACTIN, TBCEL, WDR73, NEK11, CCP110, TTYH3, EMX1, ELOB, TFG, NRL, DPCD, SHLD2, HNRNPM, PDHX, CHCT1, KIF3B, WDR59,
PRMT3, RMC1, CDA, DPEP3, H2BC15, SPIDR, SIRT2, TRMT10A, NPRL2, TDP1, PIP4K2C, DDA1, ZBTB8B, CBY1, BTBD19, RAB29, ABCC8, DIS3, RPS12, TMPPE, ADAD2, ZNF277, NEDD8-MDP1, SYF2, TREX2,
TMCO1, SPTLC2, ALDH1B1, SLC46A3, EHD4, DSTN, ABCB1, CMC4, SNRPF, FCF1, RABIF, PANK4, DNAJC27, BST2, GORASP2, ATP5MC1, ZNF655, MTAP, PCGF1, BIN2, ENOPH1, FHIP1B, SPAG4, CEP290, AIP,
CDC42BPB, PDGFRB, GOPC, AP1AR, RYR1, SYTL2, DHX29, SLC66A3, NCOA2, PDHA1, SLC39A4, EFNB2, HSPA4, MAN1A2, PIP4P2, TLNRD1, PIWIL2, COPS4, EIF3G, ZC3H6, RSPH4A, P3H1, STC2, TRMT6, SPATA24,
MPHOSPH8, ATP5PD, SPATA33, HBP1, BRCA2, KDM4D, CCDC14, GOLGA7, VLDLR, AGPAT5, MON2, NADK2, GARS1, NLE1, H2AC7, NUMA1, TBPL1, NPAT, RGL1, SKP1, SLC15A4, TPD52, MPHOSPH9, C5orf22, RAB7A,
CNTRL, NUP43, ZNF772, ZNF771, RAB26, WDR62, TAX1BP3, IFT57, MRPL18, SLBP, PPP1R10, PAICS, DEXI, MICOS13, GNAI2, APEX2, MRS2, TICAM2, C2orf69, RPS7, KIF14, SLC25A53, KCTD3, ZNHIT6, STAG3,
RHEB, LSM10, SGSM3, GPN3, SFT2D2, RABEP2, GLRX5, CENPM, BRD7, EFNB3, ZNF254, NSUN6, RDH14, IRF7, PRMT2IP, VEZT, ZNF224, TMEM214, CCDC25, AKAP11, STAC2, NANS, USP49, COPS3, STAG1,
RMND1, TFE3, ZNF322, BABAM1, TBC1D10B, PPP2R5B, SP3, SDS, THAP7, ZNF510, LYPD4, CAPN7, DDX53, DBNL, SYCP2L, ANKFY1, ATP6V0E1, SLC9C2, CHERP, HMBS, FAM193A, MNMIP1, BCL2L13, SERBP1, ZFYVE28,
ARID5A, ARF1, FAM204A, HOXD1, MZB1, TUBE1, CLTA, TRIM4, MAN2B2, ZKSCAN5, ATP5MF, FNIP1, PER2, HYKK, BRD10, MTPAP, RNF169, KYAT3, ADAM8, NQO1, IFFO2, RUSC2, ZMYND19, CALM3, LRP6,
PC, RBM4, GIMAP8, ENPP7, TENT5B, DBI, GALK2, RBM39, RABEPK, SIPA1L3, LTO1, TMEM258, SYT12, TMEM94, AKR1B15, PLOD3, CIMIP6, TOLLIP, ZNF451, NR6A1, MCAT, SBNO1, IGLV3-21, TBX18, ABAT,
ETFDH, CMSS1, CKAP2, SF1, WDR26, COPRS, CEP41, TIMELESS, MRPL28, TP53, ATP1B3, MAPK15, CTDSPL2, EMC9, MEA1, ITGAM, ALDH6A1, LNPEP, ZNF267, CHKB-CPT1B, PTRH1, CC2D1A, MRPL53, ATG4C, CRTC2,
TULP3, RUVBL1, FMN1, BSN, LMLN, POLR3K, TTBK1, ABCD4, DNAAF6, AREL1, RHOT1, SRSF1, FAM149B1, PPM1G, CLSPN, ZNF222, CYP26A1, PIGS, MED14, ZNF132, FBXW9, CEP70, PNPLA8, CLN6, ZNF697,
POP1, KCTD5, PIGM, SHC4, WHAMM, PACSIN2, MSH6, AMFR, ERBIN, IL23R, ANKRD31, SBDS, RNF121, ARIH2, UNG, ALG5, FBXO15, PSMB4, SERPINI1, TEKT3, MRPS18C, ANXA5, DNASE1L1, POLK, CCNYL1,
MYBPC2, MATCAP1, TRAPPC10, GRWD1, RPRD1B, ERRFI1, PORCN, MIX23, DAGLA, TRMT61B, POMGNT2, MAPK11, PPAN, ZNF195, PGD, HMG20B, IFT27, RORC, AIDA, TGFBR3, ANKRD33B, SLC35A2, ZNF141, NCDN, RRP36,
EFHC1, NOL4, B4GALT6, ABL1, TRIM59, EXTL3, PRDM11, CTC1, ZNF208, GOLT1B, CCDC191, TPGS2, BICDL1, CNOT10, SKI, TMEM205, CRKL, NCOA5, TOMM34, EPC2, CRK, PARD6A, UBR5, COL5A1, CHSY1,
ZNF280B, TRAF7, CCDC150, QPCTL, NUDT16, ARL8B, MRPS31, KIF20B, MYPOP, SLC25A19, WARS2, TCF19, MAP9, MUL1, ATP6V1E1, MBNL1, SENP2, TMEM43, STAT3, RSPH1, SMIM13, FAM110A, LCMT2, ZNF79, DAPP1,
REV3L, SLC25A25, OAZ1, MMS19, JMJD4, KLHL24, CD46, CCDC134, NEU3, RNF150, FDFT1, UBALD1, IMP3, EZH2, SERPINH1, SLX4IP, OTUB2, USP10, PAK1IP1, UBIAD1, QARS1, YWHAG, ASH2L, WDR87, EPRS1,
KCNJ6, KLC3, LZTFL1, TRNP1, LMOD1, UHRF2, LIX1L, DPY19L1, BRPF1, ANKMY1, TDP2, DHCR7, EEF2KMT, YPEL3, TRIB2, BCAT2, DHCR24, ATP6AP1, EIF3H, MLH1, LDLR, MRPS27, SNRNP25, H2AZ1, SS18L2,
XPNPEP3, ORC2, TOR2A, ACAA2, RAB10, RNF34, RSAD1, ZDHHC24, RBMX, PEX1, CIRBP, CDC14B, APOO, MTRFR, CDC73, FAM229B, ZNF654, TAF1A, LTBP1, GVQW3, BICD2, ZNF317, ZNF253, COX17, PPP1R15A,
ABHD15, MRPS21, FIMP1, SLU7, SPAM1, SGCE, RPH3A, PAPSS1, FKBPL, TENT4B, TRNAU1AP, PRR11, UTP18, DAG1, ERGIC1, SEC63, HES6, TXLNG, LCMT1, FAM32A, PACRGL, ZDHHC12, SLC25A33, WTAP, ARL13B,
DKK3, MRTO4, EEF1AKMT4-ECE2, TRIM56, SERGEF, RTEL1, COX7B, TRUB2, TSLIG3A, TRIM35, SMG1, GNE, DHRS1, STXBP2, MAPK8, CYP2U1, CT55, ABT1, ZNF543, PEMT, LXN, IFIT1, RNF166, ACAD10, MME,
TZMP1, CD2BP2, IFT140, KCTD19, UBXN6, ZNF668, MED20, SLC25A12, ADAT3, TIA1, RNFT1, GUF1, TRMO, BET1L, EXTL2, REEP4, TTC23L, PPIB, PRKD3, SF3B1, HDAC6, GTPBP6, KCNN3, TNNI3, LIN52,
C1QTNF6, PIK3R2, LRP3, IVNS1ABP, LSM14B, TSPAN15, PPP1R3B, ZNF625-ZNF20, SYVN1, PROKR1, SLC25A4, ZDHHC5, ANKRD13D, HNRNPC, UFSP2, ATP6V1F, FCHSD2, C2CD2L, RNF151, FBXO16, VAMP8, RAD51AP2, FAM161B, FBXO30, HS3ST3A1,
SIKE1, MTCH2, MRM3, CCDC28A-AS1, PSMD4, TMEM238, NDC1, ARHGEF18, RESF1, FSD1, HOXB2, SLC43A1, TCTN1, GTPBP2, DTYMK, COLEC11, NBPF1, NUP58, ZSWIM8, FIZ1, METTL14, PCSK7, DOCK11, ARK2C, ZSWIM3,
C22orf39, BKGD, SYDE2, HMCN1, CAB39, TMEM232, CLEC4C, RPL32, CCDC116, DGCR2, COQ10B, ITGA7, CCDC43, TIAL1, PGM2, ACTMAP, HIKESHI, ATP7B, MTA2, PYCR2, MIA-RAB4B, DMGDH, SMIM10L2A, POT1, CCDC107,
ST6GALNAC3, SNTB2, NABP1, MARCHF3, SMARCAD1, MTRF1L, HLA-DOB, KCNJ2, PYM1, NGLY1, ALG11, TMEM147, IFT22, MRPL55, DLX2, TECPR2, ARHGEF17, CENPT, G0S2, WNT9B, CCDC88A, ZNF837, CENPQ, PLEKHF2, GON7,
KLF7, IPO4, GMPR2, SGMS1, TGFBR1, KICS2, XPO4, SPTBN4, TMED10, PABIR2, NOD1, SACS, CNBP, ZNF256, OSTF1, C1orf74, TRIM5, PPM1J, ATP6AP2, SPG7, ENDOD1, INTS7, CCDC138, C5orf47, SMYD3,
TCEANC2, TRIM24, RNF41, HNRNPAB, ZFYVE1, P4HA2, DYRK4, H2AC6, BORCS7-ASMT, EP400, TSNAX, ASXL1, MZT1, WDR31, PAAF1, SLC35D4, HLF, UVSSA, HINT1, ARNT, MECOM, CSRNP2, GLUL, S100A10, BLZF1,
PDZD8, FRYL, SCML1, MAP2K2, PACS2, KDM5B, OSCP1, THAP11, ELOVL1, HNRNPK, CIC, SLC25A32, ZNF99, BAMBI, FBXO5, THRAP3, STRADA, MITF, LHX6, PKMYT1, EIF3B, HROB, SHKBP1, C8G, ING5,
PMF1, CDK7, SNRPD2, PNPLA3, MTRR, CDC25B, SNRNP40, PTPA, CACUL1, FAM3B, CFAP54, ENOX2, CYTH1, CEP104, CEP126, RAD21, PCDH10, XYLB, CPD, KIAA0319L, PPP2R5C, CHAF1A, NXT1, GOLIM4, STK11IP,
NFATC4, SARAF, VCL, POP5, ORC3, UBE2D2, ZNF557, IFI27L1, DLGAP5, HAUS6, CKB, RHPN1, CHRNA7, ZNF48, PRRT2, ARHGAP4, TRAK2, PLEKHM1, SH2B3, HSD17B12, DCUN1D3, MCRIP2, P4HA1, TRIM61, NCAPH2,
SRFBP1, EFNA5, ENO1, HSP90B1, PLK1, NAA35, ABHD17A, BIVM-ERCC5, LAS1L, TBCC, FAM131A, ING4, ARHGAP21, NMT1, ZBTB41, RUBCN, RAB39A, SAT1, SEC31A, KIF18A, MAU2, MIB1, WRAP53, CDCA2, ACOT7,
PABIR1, ZNF738, DHX57, AGTRAP, IPPK, CEP250, DNAAF1, OTUD3, BCAR1, UBL5, DDX31, APC, IPMK, MARCHF5, SLC2A8, SLC25A28, PDCD2, YWHAQ, IQGAP2, SMARCC1, COX6A1, C19orf48P, LZTR1, RPS27A, H2AC1,
HEATR5B, EMG1, ICE2, ATXN7L1, FGGY, CIMAP3, CHCHD3, ETFB, TIGAR, BBIP1, USP41P, SLC12A9, LRIG2, MYCBP, MORF4L1, ERICH6, STMN1, EVI5L, ZC3H3, MYBL1, GPR3, OR9K2, CYP46A1, ARMH4, MCM2,
NKAPD1, SEPTIN5, SUGT1, IDH3B, WDR45, ECSIT, KCNJ10, GALNT9, CHRD, SEC13, PDXK, FASTKD3, ERCC3, DENND2B, SF3B5, NIM1K, LZTS1, CHD1, HBG1, PPIG, ORMDL2, ZSCAN30, ARMH1, SSX2IP, DHRS11,
TMEM135, ZC3H11D, CENPH, NAP1L5, DPY19L4, BTBD1, GRN, EMC1, BIVM, TOMM70, CHST12, SLC67A2, SELENOF, UBTD1, PM20D1, CACNG7, ZNF563, THAP5, HEATR1, G6PC3, CDK16, RRN3, SLC3A2, EP300, MBD3,
QRSL1, SRPRA, AK2, HBG2, EXOSC5, VWA3B, MTHFD1, PRPSAP2, PAQR4, PTPN13, NRN1L, CARS2, HSPA5, GCAT, FAM161A, POLR3A, BTBD8, RFX1, SMG7, RRM1, SLC43A2, SPHK2, SDHB, ATAD3A, NUCB1,
ACSS2, YME1L1, BCKDHB, CTDSPL, AURKB, PKIG, UCK2, MRPS30, CCDC85B, WDR25, SLC7A8, ZBTB35, ANXA4, FBXW5, ANAPC2, UBXN4, DUS3L, SLC7A1, AKR1D1, CDK12, ANLN, SUCO, EIF2AK3, PCBP3, SOS1,
CNTN5, THSD1, AMMECR1L, FIS1, DEPDC1B, GTF2E2, TUBA1C, PNPT1, PGAP2, MTRNR2L1, SLC39A12, CHMP1A, H1-5, ZFYVE21, LRRC14, TTC27, RHOA, AMIGO3, TUBA1A, PLTP, THUMPD3, CHAC2, DRC9, CTDP1, LSG1,
AHCTF1, TBC1D20, AKTIP, MBNL2, SREBF1, DPM1, SANBR, SYT5, CEP192, SPNS2, QTRT1, TENT5C, B2M, EIF4G2, C22orf23, GDI2, ZNF566, C1orf159, CHEK2, EIF4EBP2, CCAR2, OSBPL11, STN1, NUMB, ZFP1,
RADIL, LRRC45, DNAH6, PRR14, PNPO, HSDL2, SEC23B, GPCPD1, SMAD6, CRIPT, CHTOP, ATPAF2, MGAT4A, PTCH1, PPP2R1A, LSM14A, CRLS1, SPPL2B, H2AC14, IL4R, ZMYM3, CISH, EIF3D, CBFA2T2, TMSB15A,
RNF2, SNX17, MNT, ATG2A, INSM2, TBC1D31, CADM2, PCBP2, CHRNA4, SEPSECS, BUD23, IFT172, TIMM44, STIP1, ZNF189, MORF4L2, ZWINT, ATPSCKMT, TRAPPC2B, FAM174C, TPR, PPP1R42, CCND2, ZNF7, IPO9,
TMEM231, SLC66A2, DDIT4, PPP2R3C, BRSK2, NAA40, SPAG17, ERO1B, COA4, C19orf81, ITGB1BP1, AP2S1, SRRM1, CNOT3, PIF1, HCN3, PDX1, AK9, HDAC11, COPS6, NEDD4, POLR3E, SYNJ1, WDR37, KMT2A,
VTA1, RPS2, CENPC, MTMR4, CDADC1, RIC1, RTF2, FAM124B, NOL6, LMNB2, HESX1, PBX1, PSME3, PEX7, ZSCAN22, CRISPLD2, ANAPC11, PRPF31, TMEM184C, VSX2, KIF4A, PPFIA1, HDIP1, PFDN6, SGF29,
CDK2AP2, ORMDL3, ACYP1, TPMT, RFESD, HACL2, MAP3K14, CDC50A, NARS1, NR2F2, SLC1A4, AURKA, KHK, FBXW11, LDAH, PIGN, NUS1, SLC16A13, THEM4, DOP1A, ZNF787, SPOUT1, PI16, CORO1C, TMUB2,
RAB5B, HEMK1, SRF, TRPM7, ABTB3, ZCCHC24, ARL6IP5, HOXC10, RPLP1, NOP56, GYS1, SAMD9, PIGBOS1, BCL7B, STRN3, CCDC12, H2BC1, GRIPAP1, LONRF1, PSMA2, PARP3, FAF1, WDR38, UBE2I, ZMAT4,
CALM2, PDAP1, ULBP1, TNS4, ISG20L2, TM7SF2, TLE3, APPL1, HINFP, NOXO1, GIGYF2, ABHD14B, CIT, RETSAT, H3C15, SNAPIN, BMP8B, MYO19, ZNF133, SLC25A35, VAC14, NSD3, SLC25A11, DOLK, DOCK4,
BCAR3, ENHO, H2BC13, PHF12, MPV17L2, HAUS1, TOMM40, ZNF512, LRRC40, ANKRD40, TACC3, PHF8, EFEMP2, ZNF160, ALOX12B, ZNF511-PRAP1, ZNF726, TMEM14B, SPEN, ZNF773, RPF2, SP4, HJURP, RPS6KA5, SLC9D1,
HMGN5, LARS1, C18orf32, PCLAF, PRKD2, ABTB2, FBXO45, OTUD5, MANF, TCFL5, ZNF689, CCDC167, SSH2, ALDOA, SLC25A39, CCDC60, HLA-DRA, SHARPIN, SIN3A, CHP1, ARRDC2, PDK4, METTL4, SH2D2A, RPS6KB2,
PHC3, DAD1, ABHD17B, KCTD20, PAK4, ATAD3B, DENND2C, ZSCAN32, CHD9, CHPF, RPS23, H2AC25, GLE1, CD55, MIIP, CLPTM1, PIP5KL1, CFAP263, ZNF493, ZCCHC12, AKR1C2, ATP2B4, VAMP2, TSR3, POLR2I,
ANAPC7, TRIP13, HSD17B11, ZNF257, SNAPC1, TOP1, ZNF354A, HMOX2, MAP3K8, TMEM165, NAA80, TBX2, USP28, GORAB, IRGQ, COG5, CDKN2AIP, NR4A3, NONO, POLM, UBQLN2, HM13, ASPSCR1, HES4, CITED4,
SLC4A2, KCTD16, HSD17B10, ZNF442, KLHL20, NUP37, AVPI1, LPIN1, RPGRIP1L, RFC5, PIK3CB, GCFC2, CTSF, DRC5, ABHD8, KYNU, CDR2L, DNAJC30, TSPYL2, SFPQ, SLC35G2, PGBD4, FZD2, KLHL10, CTIF,
USP43, CIB1, HNRNPL, CDC40, MEN1, CD79A, ZBED8L, PHB2, RBM12, ATG4D, ADCK1, SLC25A5, RPS24, MC4R, CA13, SOCS4, PRKAR1A, LPIN2, NOP14, CORO7-PAM16, KAT7, MYSM1, UPF2, EXOC3L1, ISCA1,
TBP, ENSA, NDUFV1, CRELD2, TMEM106B, UACA, SCLT1, RPL34, HRAS, WDR74, EIF2S2, ARL2BP, CFAP184, KIF2C, MPC1, RNASEH1, ATG10, NME1, CCDC71L, ZBTB20, PUS7L, RCN3, CDK11B, ZBTB7C, RNF223,
NAP1L2, BAD, DNAJB1, MAP3K7, AK7, LRRC28, TRMT10B, SNAP29, TSACC, ZBTB4, NDUFA11, SEZ6L2, RPSA, LRRC74B, TUT7, SOD1, HNRNPR, DMRTA1, TRAPPC4, MDM2, JAKMIP1, RNF141, PIK3IP1, INKA2, XRCC6,
LAMTOR4, RAB40B, GYG2, RAB4B, ZBTB18, FCRLA, SETMAR, FLYWCH1, PADI2, AKIP1, CCDC50, SEMA6C, PIK3C3, ITPRIP, ZC3H11A, AUP1, DMAP1, CLINT1, CCDC30, ZNF595, ZNF324, CDK5RAP3, SLC16A1, CLSTN3, FKBP5,
STK4, SOX6, IKBIP, VPS35, PNPLA7, GMPS, RCN2, SHPK, TMEM62, DST, RPS6KL1, CDC25C, TES, MTMR14, CBX2, CLPX, CHCHD6, NAT1, OTUD6A, SMARCAL1, FYN, FAM20B, ZRANB3, FBXO24, GSK3B,
KIAA2013, AKR1E2, ODAD1, TATDN2, PSMC3, VPS29, CTBP2, ERAP1, BAZ2A, BTN2A2, FAM221B, CENPF, ZNF205, LRWD1, BMPR2, ACVR1C, POLE3, UVRAG, RDH13, TASP1, ITPKC, SLC30A10, ZNHIT1, ARID1A, COX7C,
WBP1L, KDM6A, TK1, VPS13A, ADNP, SCLY, BPGM, RAB4A, CNOT4, UBE2H, C4orf33, CHIC2, AKAP9, BAZ1B, PIN1, YJU2, UBE2V1, PLPP7, NIF3L1, YPEL2, APH1A, B3GNT2, GRK4, PRKCQ, FAM168A,
SLC35A3, CNBD2, PLD6, PTPN12, GLDC, AFMID, PURB, IRX5, SFXN2, NAP1L1, IFT52, SLC24A1, ZNF736, NEK2, IFT74, GEMIN6, KIZ, ASF1B, ARL2, PIH1D2, ELMOD2, RELCH, KMT5A, CPSF3, HACL1,
MEF2B, USF1, MAP3K11, NUDT13, PTH2R, KMT2E, NDUFB5, FAR1, HMGCR, ADIPOR1, ZNF678, MLEC, HECA, CKS2, MRPL24, POLR3C, AFG2B, RNF19A, KBTBD4, ZFAND6, ZCRB1, TTLL5, UBE2G1, RND1, ARRB2,
PRELID3B, CAB39L, ZFR2, SIM1, ATP6V0A1, SNX27, CENPB, CAPN5, EPOR, PITX3, DKC1, CTCFL, DENR, RNF20, OGG1, AP1G1, HAUS7, PYCR1, SLCO4A1, TTF2, PRSS16, CKS1B, RTTN, RAE1, SGO2,
TMEM248, UMAD1, ZFAND2A, JOSD2, FHIT, RALY, LOC112694756, TAF1, CXorf65, AGAP1, ZNF486, CFAP36, SCARB1, TTLL6, MAP3K7CL, TFB2M, ZNF878, C1orf50, STEAP3, ZNF44, IGDCC4, CALM1, GPR137B, PHC2, RNF5,
G6PD, DYNLT3, ANK2, DYNLRB2, TRAV13-1, DHX58, PPP1R12B, SMIM26, SPOP, CFAP20DC, GPHRB, POLRMT, RPIA, DCAF16, CFDP1, PSRC1, TLE6, CHCHD7, ATAD2, POGLUT1, FAM110B, CCDC18, AMN1, TBC1D25, SLC25A16,
SNAPC2, GOLGA4, SNAPC5, CIAO1, HERPUD1, DNAJC12, KIF5B, BBS12, ZNF10, TTC31, KBTBD13, CDC5L, ERP44, ZBTB9, TGDS, PANK2, KCNJ8, TNIP1, SNRPD3, CEP19, NFYC, GINS2, LRRC20, IL12RB1, GRPEL1,
GTF3C1, DEF8, BEX3, ZBTB5, VIPR1, ANP32A, DGUOK, VMA22, ZNF211, NCAPH, SLC2A6, TADA2B, SH2B1, OPA1, CCDC85C, NFKB2, SLC30A7, NABP2, DACT3, RUNDC1, YIF1B, BRAP, MGAT5, DMRTC2, IFI6,
ZBTB37, EFNB1, ZCWPW1, RUNX2, UTP6, AKT2, STRADB, UBE2W, POFUT2, GTF2E1, C3orf18, ZNF490, GPR137C, KLF10, SREBF2, B9D1, ZNF506, TANC1, KIF3C, RAD51B, ADSS2, METRN, MCRS1, TRIP10, LSM5,
NR1D2, DAZAP2, DUSP10, DCTN4, ABCA7, IGLV3-1, LTN1, ZNF816, COA3, DNTTIP1, PRX, SIRAL1, PARS2, SIPA1L1, CSNK1A1, TMED7, RBM3, HPS4, NECTIN2, GPSM2, ACAT2, PSME2, DNAAF9, SRRM5, PRELID2,
ITPRID1, ZNF177, ATF7-NPFF, CDC16, DGLUCY, VCPKMT, PDP2, TRIM27, PPP6R3, DENND5A, OGFOD2, H2AC20, SPRYD7, AHSA1, CRAMP1, FOSB, SAXO6, SEMA7A, CBR1, CYSRT1, MCEE, MPZL3, TSNAXIP1, JMJD8, SLAIN2,
TIMM29, FAM156A, STXBP5L, C12orf57, SLC33A1, TEDC2, SYNGR2, SPRY2, TIMM21, IQGAP3, CCNT1, TLCD2, EEF1E1-BLOC1S5, TUBA3C, EML2, TMEM69, SCAMP2, SLC25A29, ERMP1, SMARCA4, AOC1, FAM216A, CGN, UGGT1, DUSP7,
ZNF638, ANKRD42, C13orf42, IPO13, TMA16, IDH3A, AHSP, CMTR2, CBX8, ELOVL5, H2AC4, MUC6, PITRM1, RBM28, SAP130, DNAJC25-GNG10, CACFD1, CCT6B, PIM1, OSBP, LRPAP1, TOP2A, ZNF430, CXXC4, MAP1A,
C11orf71, HNRNPUL2-BSCL2, RNF185, MIR9-1HG, AP1S1, PDLIM7, CEP83, ACAD8, MYL12A, DHX33, TNRC6C, SNX16, CCDC47, ACTL6A, C6orf52, BAIAP3, ZNF174, NUDT16L1, SNX7, PEX26, WNK2, AADAT, BRIP1, C3orf86P, XRCC2,
RITA1, MSH5, COQ2, IRF6, METTL23, SLC35E1, CEACAM19, BORCS6, PPM1K, IFT20, SPATA17, RUNX1, SFXN3, IFT70A, PSAP, DCLRE1C, ZNF281, KCNK9, SNRPC, EPHA7, ZNF367, GPR180, COPG2, ZNF737, PCNP,
ABCB8, SLC23A2, FLII, MAGI1, CDS2, SLFN11, NLRP2, INPP5B, AGFG2, GOLPH3L, MEF2A, METTL13, PSMB10, NPC1, ZNF197, ACAT1, STARD5, SPC25, SCAMP4, ZNF17, RAD9B, MAN1C1, DYNLT1, VPS18, EEIG1,
DYNLL1, SLC2A4RG, NDUFS7, CAPZB, RPL3L, SETDB1, RHOF, LMTK2, PAX6, ATP2C2, LSM6, TFPT, COL25A1, PNMA8C, PIAS4, IL23A, ING2, AKAP1, TMX1, CGB1, PATL1, RALA, FAAP24, CRAT, POLA1,
SCRT1, CCNB1IP1, EVI5, LMNTD2, ARL16, PITPNC1, CCZ1B, FAM13A, JKAMP, SLC12A4, NUDT22, RPN2, LEMD3, ATP5F1E, TYK2, NUMBL, CTSB, ESCO1, UBTD2, SH3BP1, TMED5, PML, ZBED6, CFAP210, GATA3,
KPNA3, FBXO38, IFT38, PCYT1B, ZNF706, TMEM263, TTBK2, DCTN5, TMTC3, ITPR2, RCOR1, TPM3, PCNA, PWWP3A, VCP, ACOT8, DCUN1D2, ZNF699, ZNF805, CPTP, SSBP4, CLNK, RGMA, KLF4, MED16,
RUMY2, HOOK1, WBP2, AARS2, FANCA, CHKA, KCNH2, FLVCR1, STK33, ESYT2, TCAIM, TPGS1, ZBTB32, CNN1, ARVCF, TIGD4, NCOA4, SLC38A1, GFER, HSPA1L, MR1, TP53I13, PXMP2, ZNF574, ANKS3,
PCDH17, ASPH, GYPA, ZSCAN5A, NR2F1, FERRY3, FCGR2A, ANKRD34A, SMAD2, MED18, CHM, CTSC, SNRPA, TMEM9, FAM91A1, ZFPM2, TAF15, AKIRIN2, LHX1, CAND1, CCDC102B, USE1, MAX, ZBTB7B, ASPM,
TRA2B, PMVK, CHKB, HLA-C, SUPT16H, DEPDC4, BCDIN3D, WNT16, DPP8, TRIM69, CDC14A, DFFA, HCCS, CFAP96, RFX7, SUOX, RPL14, NTHL1, ENG, PAGE4, CENPU, CCNF, URGCP, FGFR2, SIK3,
RAB3GAP2, NME2, VPS26B, PLCL1, C19orf12, PCCA, EEFSEC, TMEM115, TMEM208, PDZD11, PRNP, MUC1, LOC645967, BAP18, GIPC1, ATL3, PHF20L1, AAGAB, ALDH16A1, LMF2, ATP2A2, TLE2, ZBTB11, ETV1, IL5,
C2orf92, ZNF839, MCOLN1, FAM220A, STON2, FOXRED2, ATP2A1, FAM219A, SHMT2, HAND2, MYDGF, PLD1, HIGD2B, CYSTM1, TBX3, TEDC1, SMYD2, FOXL2NB, SLC9A9, TTLL4, PNRC1, CASP2, PODXL2, ZNF732, NOPCHAP1,
AKT1S1, KLF2, ANKRD12, PSMB5, MAFB, ACTR3B, MTCH1, KLF15, NHERF1, CNGA4, RRBP1, SPCS2, MELK, PARN, RNF126, NCEH1, NSUN3, LLGL1, MAST1, HNRNPUL1, CNIH4, H3-4, GRPEL2, GATB, RANBP1,
TMX4, KDM4A, DNAJC19, RABGEF1, HTRA2, KIT, ZNF107, CASP9, GADD45A, MAPKBP1, USP26, FAM199X, TCEA2, ERLN, MCEMP1, PHOSPHO1, MAP4, TKFC, SLC25A23, TMEM256-PLSCR3, DDX3X, ZNF101, TRIQK, ABCD3, NASP,
KIAA1328, MIER2, API5, TMEM102, SLC33A2, WDFY2, H2AP, DELE1, HDGFL2, ARID3B, PSMC4, OSER1, FKBP7, PIP5K1C, CDCA8, AMER1, GCSH, KIAA0319, TMEM109, DYNC1LI2, PPP1CC, ZNF410, PNRC2, NHSL3, PPP2R5E,
MINDY2, PSMA6, ADGRF3, KPTN, TMEM108, AKR1B1, CCDC90B, LIPG, RAB32, KANSL1, TRIM8, SPSB2, MAGT1, UBXN2B, KIAA1191, NUAK2, PHIP, CBFB, BBS9, NDUFA5, POLR1A, C20orf96, CYLD, KDM7A, FGF22,
HINT2, METTL8, ATP11A, ZSWIM9, ARL6IP6, XPOT, IRS1, CCND3, SNAI3, CNPY2, MYC, PACSIN1, STARD7, RAB6A, EIF4H, POLR2A, GCDH, POLR1D, ATP5F1B, ZNF672, AFG3L2, DRC2, ZBBX, WDPCP, ENOSF1,
NPHS1, NICOL1, PIP4K2B, TMEM129, EIF1, YKT6, NEDD4L, INIP, ATP6V1B2, FRG1, ISG15, PTER, SLC25A1, SYNM, TP53BP2, SIGLECL1, FAXDC2, DOC2A, FRMD8, PCDHGC3, URM1, EDA2R, HTT, ACTN4, RSPH14,
MTERF4, PCSK4, CFAP92, BCKDHA, NUP214, RAB5C, COG7, UBAP2L, TASL, FOXO3, MORC3, FAS, PKP4, BIRC5, MARK3, TMEM79, UBE2F, LCORL, ZNF722, FZD5, HIRA, COPZ1, GID4, UTP11, SLC17A9,
RBBP5, TAF4B, GLB1, MID2, AGAP3, CNTN1, BARD1, CDC26, ZNF669, HSPA1A, WWOX, UGCG, CLDND1, CBL, LSM4, PIN4, SF3B6, BCO2, LIG4, ZNF225, HECTD3, ALG14, POMT2, GPR157, BSG,
BUD31, NOP16, ZNF302, TMED9, LIMA1, PTCH2, ACTN3, PPP5C, ZBTB48, C8orf82, ALMS1, SLC25A13, ANXA1, NR3C1, SMARCA2, ASNS, DSCR8, ILRUN, TRIR, EFCAB12, TMEM183A, ATG3, PEX6, CCNH, RND2,
HS3ST3B1, RAPGEF6, WDR70, MELTF, KCTD7, TESMIN, BRINP2, APTX, PES1, ACO2, HEXIM1, DNAL4, SRP14, WRAP73, RNASEH2C, ACY1, GMFG, DDX28, SPG21, RBX1, ZNF324B, MECP2, DCAF4, RGS3, RALBP1,
DIAPH1, EIF3A, TRMT10C, RBM15, TRMT2B, CASP8, BRMS1, ASAP3, KLK12, CALR3, HEPH, B3GNT3, RPS19BP1, GXYLT1, YOD1, IL4I1, RAD51C, MED24, SFRP5, BRCC3, INTS2, TRAV10, TMEM126B, ZNF682, ZNF416
